Transcription factor: ZNF343 (zinc finger protein 343)
Species: Homo sapiens
Database: ChEA3 tissue library, lymphatic
Content: genes co-expressed with the factor in samples of this tissue

Co-expressed genes (300):
ZNF230, MTF1, OR51A3P, SRRM1P2, ZNF2, ZNF736P5Y, RAB9AP1, RAB9AP3, RP11-95P2.4, PALB2, VN1R74P, CARS1P1, RP11-45D17.1, ZNF461, RAB28P3, AF196972.10, RP11-62L10.1, RP1-37N7.6, PSMC3IP, MTND6P20, IGHVIII-26-1, RNF20, RP11-338I24.1, RP11-529A4.16, NDUFB2P1,
RP11-287F9.1, RP11-552J9.9, RP11-404J24.1, RP11-170L3.6, RP11-386D6.3, GS1-466O4.3, RP11-154D9.1, RP11-402P6.6, NR1H5P, CYP4A44P, RP11-280K24.6, RP11-617O8.1, KB-1582A10.2, FTLP19, ZNF850, LARP7P4, OFD1P18Y, RP11-100N3.2, RP4-775C13.3, RP1-56K13.6, RP11-113D6.9, HSPE1P24, AC139712.1, CTD-3051L14.14, AC005178.1,
RP11-148O7.2, CTD-3216D2.4, RP11-744J10.2, MTND2P39, OR4A48P, RP11-710N8.3, OR5J1P, AC103563.6, RP11-323K10.1, KRTAP19-9P, COX6B1P7, TOMM22P6, OR2N1P, SCGB1D5P, MICC, MTND4LP21, RP1-90J4.3, CXCL1P1, FXNP1, OR6C69P, RP11-19P22.6, CBX1P5, RP11-552J9.1, EIF4EBP2P3, IGHV3-50,
OR5F2P, OR5BL1P, AC009237.4, RP11-683L23.6, OR7G15P, MTCO1P49, IGHVIII-47-1, RP11-384D10.1, RP11-15J23.1, CTB-31C7.3, RP1-274L7.3, RP11-291O7.1, RP13-526J3.1, RPL18AP17, MTND3P24, RP11-21G20.4, RP11-463J7.1, MAGEA13P, RPS26P24, RP11-468N14.12, AP002530.2, RARRES2P7, AC023347.2, HMGN2P26, XXBAC-BPG16N22.5,
OR9L1P, LSM1P2, OR5W1P, KRTAP9-10P, OR5J7P, RP4-562D20.2, LSM6P2, RP11-420H19.2, RP11-268P4.2, RP11-59E19.3, ZNF565, KLHL27, NUP160, OR4Q2, FRG2MP, RP11-397K18.1, RP11-12D5.6, OR6C5P, RP11-863N1.4, RP11-124D2.1, CTD-2026D23.1, MTCO1P44, MRPL32P1, AC073464.6, MTND2P25,
RP11-390F10.3, RP11-554L12.2, RP11-654C22.1, RP11-345I18.6, OR4R1P, RP11-490P13.2, OR5BN1P, OR5AC1, RP11-226P1.1, CST2P1, SDR42E1P2, RABEPKP1, ATP6V0E1P4, RP4-777G9.1, DUTP4, MRPS17P9, OR4A18P, AP006294.2, RP11-183C12.1, RP11-102D18.1, AC019185.3, OR4C1P, PRDX3P3, PLCE1P1, RP11-332E19.1,
RP1-300I2.3, GNG10P1, BOD1P2, LUZP4P1, RP11-421N10.1, GPN3P1, VN1R68P, RP11-312B18.1, RP11-197B12.1, MTND4LP17, PRDX2P2, OR2J4P, CTD-2194M22.1, BECN1P2, CTC-258N23.3, MTCYBP9, MTND5P41, OR2AL1P, RP11-331O9.2, RP11-344N17.2, RP11-421B23.2, RP11-56P9.8, RP5-1004I9.2, SEPTIN14P24, TRBV22OR9-2,
RP11-118G23.4, PHB1P17, RPL7L1P7, TSGA10, NTF6G, OR5AL2P, RP1-57E3.1, RP11-12D5.3, RP11-317O24.3, DNM1P24, RP11-44K6.5, RP11-529J17.1, RP11-693I21.1, EIF4A1P12, HSPE1P23, SNIP1, TOMM22P4, AC006326.3, RP11-79M21.3, CYP3A137P, FGFR1OP2P1, PTMAP6, RP5-964H19.4, RP11-215C7.3, GPM6BP1,
GPM6BP2, RP11-467L19.6, ZRANB3, AC114755.2, RP11-174C7.1, CRB3P1, RP1-140K8.3, OR5BN2P, MRPS5P3, AC000111.5, RPS26P30, RP11-360A9.3, VN1R71P, SLC20A1P3, RP11-745K9.2, XXBAC-BPG13B8.11, HSPA8P17, RP11-231C14.8, USP17L12, NENFP3, SNRPGP16, RP4-775C13.2, RP11-108M12.2, VN1R25P, RP11-292K15.1,
RP11-89A16.1, OR6C72P, AC006133.3, MRPL57P7, OR5D15P, DEFB108A, RP11-160K17.1, OFD1P2Y, HMGN1P9, ZNF114P1, NDUFB4P4, RP5-1051D14.2, COTL1P2, RP11-433B3.1, AC000111.4, AC018696.4, CH17-333M13.2, AC008173.1, RNF138P2, RP11-360K13.2, USP17L21, RP11-10A7.1, RP11-397A15.4, HIGD1AP2, OR4A7P,
AC016724.6, CTD-2206G10.2, RPS27P26, SNRPGP6, CTD-2336O2.4, MED13P1, RP11-373F14.2, RP11-353J17.3, MTND1P33, RP1-197J16.1, RP11-657G5.2, RP3-380C13.2, RPL32P14, AC053503.2, RP11-380D15.2, POU5F1P7, RP11-700E23.3, CTD-2151A2.2, PHKBP2, AC006335.6, AC078974.2, KRTAP2-5P, RP11-1081L13.5, RP11-386B1.1, RP11-228O6.2,
OR9R1P, RP11-402D21.3, ABC8-43014700C16.1, AC004386.3, AC005042.1, AC005176.3, AC006366.3, AC006390.4, AC006499.9, AC006989.2, AC007322.5, AC007967.2, AC008622.1, AC008641.1, AC009121.1, AC009161.1, AC010086.5, AC010141.6, AC010518.2, AC011380.1, AC012363.1, AC016734.1, AC018902.1, AC022210.1, AC026185.1
